GO term: single-stranded DNA 5'-3' DNA exonuclease activity
Species: Sus scrofa
Database: Gene Ontology annotations
Description: Catalysis of the sequential cleavage of nucleotides (such as mononucleotides or dinucleotides) from a free 5' terminus of a single-stranded DNA molecule.
Identifier: GO:0045145
Parent terms: is a single-stranded DNA exodeoxyribonuclease activity; is a 5'-3' DNA exonuclease activity
Aspect: molecular function
Evidence codes: IBA biological aspect of ancestor; IEA electronic annotation

Genes annotated directly (3):
- EXO5 (exonuclease 5): enables, IEA; IBA
- MGME1 (mitochondrial genome maintenance exonuclease 1): enables, IBA; IEA
- EXO1 (exonuclease 1): enables, IEA
